L-ascorbic acid transmembrane transporter activity
Bos taurus, Gene Ontology annotations

Enables the transfer of L-ascorbate from one side of a membrane to the other. L-ascorbate, (2R)-2-[(1S)-1,2-dihydroxyethyl]-4-hydroxy-5-oxo-2,5-dihydrofuran-3-olate, is vitamin C and has co-factor and anti-oxidant activities in many species.

Identifier: GO:0015229
Synonyms: L-ascorbate transporter activity; vitamin C transporter activity
Parent terms: is a monosaccharide transmembrane transporter activity; is a carboxylic acid transmembrane transporter activity; is a vitamin transmembrane transporter activity
Aspect: molecular function
Evidence codes: IBA biological aspect of ancestor; IEA electronic annotation

Genes annotated directly (1):
- SLC23A2 (solute carrier family 23 member 2): enables, IBA; IEA
